# translation initiation factor binding

Organism: Gallus gallus
Source: Gene Ontology annotations
Aspect: molecular function
Evidence codes: IBA biological aspect of ancestor; IEA electronic annotation

Binding to a translation initiation factor, any polypeptide factor involved in the initiation of ribosome-mediated translation.

Genes annotated directly (4):
- EIF2B5 (eukaryotic translation initiation factor 2B subunit epsilon): enables, IEA; IBA
- EIF3F (eukaryotic translation initiation factor 3 subunit F): enables, IEA; IBA
- GLE1 (GLE1 RNA export mediator): enables, IBA
- POLR2D (RNA polymerase II subunit D): enables, IBA

Genes annotated directly: enables, IEA (11):
A0A8V0X4N2, A0A8V0X7S3, EIF3B, EIF3M, FMR1, LARP1, LIN28A, SYT11, TBL2, TRIM32, ZPR1

Further genes annotated to more specific terms (4):
C8orf88 EIF4EBP1 EIF4EBP2 EIF4G1

Identifier: GO:0031369
Parent terms: is a protein binding
Child terms with annotated genes: eukaryotic initiation factor 4E binding (5)
